Gene set: BL2225 (MAPK14)
Species: Homo sapiens
Database: Harmonizome dataset NURSA Protein Complexes
Set type: protein complex
Association: protein-protein complex associations by identification of protein in complex recovered using IP-MS
Measurement: protein complex by immuno-precipitation followed by mass spectrometry

Genes (392):
FASN ACACA DDB1 SMARCAD1 TTF2 GTF2IRD2B AHNAK RNH1 CNN2 LYZ OTULIN ORC6 LIMCH1 MTA2 ARFGAP3 MAPK14 RPL13 MOB1A DYNC1H1 CHD8 ATG3 PHF8 CUL4A MYO15A CAPG
TKT PPCS UBE2S EIF2S1 MATR3 DCTN1 TARDBP PABPC1 YKT6 KLB UBE2Z POLDIP3 PSMD14 SNRPB2 MARS1 KIF2C RIF1 TNPO2 CNOT3 U2AF1 PSMC2 EXOSC8 PATL1 TUBB VAT1
TRIM28 XRCC6 GIGYF2 CNOT11 CNOT1 EPPK1 MBD3 TUBA4A ABCF3 RPL19 SMC4 DNAJA1 PAPSS2 HSPA1B API5 RFX5 CCT6A NUP93 DDX19A NFKB2 SMCHD1 TNPO1 HNRNPF FMNL1 VPS52
RUVBL1 YWHAG NPM1 ACTG1 PTBP1 SMARCC2 ADNP YWHAB XRCC5 PSME3 IPO5 SAR1A HNRNPLL KIF4A RPS8 DDX5 TPX2 PHGDH CCT8 HNRNPU SMARCE1 STAT3 DDX39A SEPTIN8 CRBN
NUP155 ACTC1 DDX42 GTF3C2 GTF3C3 LDHA BAG2 PDCD10 DDX17 NUP153 GRB10 KPNB1 NDRG1 HCFC1 HSPA2 CCNB1 PRDX1 MMS19 HDLBP SCRIB RPS3 CKAP5 STK24 HSPA5 NIBAN2
DDX46 MRE11 SEPTIN2 TOP2A DSG1 AIP MED1 EPRS1 SMARCA4 AFG2A SEC16A NUMA1 TNPO3 CCAR2 RFC3 EEF1A2 DDX3Y CNOT2 HRNR SYMPK TUBA3E ERCC6L TTK COPS5 MAP2K2
KIFC1 SEPTIN9 CCT7 PLOD2 GATAD2A SNX8 HELLS STAT5B FANCI COPA TUBA1B TRIP13 TOMM34 ARHGAP1 HEATR5A OXSR1 VPS28 MSH3 PLEC NDRG3 EIF4A3 POLD1 RAD51AP1 PARP1 PUF60
FAM50B BTAF1 SHC1 RFC5 DDX6 KHDRBS1 WRNIP1 USO1 CNOT7 YWHAE MAGED2 EEF1A1 MSH2 UBA52 IPO9 ACTG2 KARS1 HSPA8 PCBP1 EXOC4 RBBP5 TCOF1 HSPA6 CAND1 SMC1A
NCAPD2 TUBB3 PTBP3 IGFBP3 TOP2B RACGAP1 CCAR1 RPA2 CSE1L SPR QKI HSF2 HNRNPK YRDC CCT4 CHD5 RANGAP1 HDAC1 MAP2K1 GTF2I ELAVL1 NELFCD GMPS LMNA CAPNS1
NAP1L4 RAD50 SMC3 NAA15 CNOT9 PUM1 C9orf78 RXRB ACTL6A EIF4A1 COPS4 RPL11 PDIA6 RPS4Y1 PFKP SHOC2 AHSA1 RPS6KB2 SET RPA1 UBA5 PKM CCT3 IQGAP1 CHD4
ALDOA AP1G1 FAF1 MLH1 CDK3 RPS3A GSDME PLIN3 SRRM2 SCAF8 ANXA7 FEN1 RFC4 MTA3 LRRC40 DNM3 TUBB2A DEPDC7 CNOT12 TK1 NCAPG2 ARHGEF2 GCN1 RPS2 HSPA1L
RUVBL2 HSP90B1 PSMA5 HLTF SMC2 NELFA SLX9 CLASP2 FUBP1 EEF2 ARFGAP2 PSMC6 COASY EIF3F NFATC2IP RRN3 CC2D2A HAUS6 TTI1 DES MAP2K7 PCBP3 SEPTIN7 RFC2 PCBP2
DIAPH1 EIF5B ATP6V1D ANLN NACA EFTUD2 XPO1 HUWE1 RPL7 HNRNPA1 DNM2 DDX3X TUBB4B UBXN6 CDK2 DSP RPL21 TUBB6 BAG6 PSMB1 PDS5A TUBA1C CHTF18 EFHD1 HNRNPC
ILK DNM1L UBE2K RRM2B CTNND1 DRG1 DIDO1 HDAC2 HSPD1 RPLP0 CCT5 KPNA2 RFC1 COG5 TUBB7P PNO1 ATXN10 TCP1 CLASP1 EMB HSP90AA1 TSG101 CMIP DDIT4 HSP90AB1
SPTAN1 GAPVD1 PABPC4 TLN1 COPB1 MSH6 SH3GLB1 KIF23 YWHAZ ABHD14B FLYWCH2 NUDC NELFB COPZ1 MTA1 GATAD2B HSPB1 DIAPH3 PDXDC1 HNRNPH1 COPG1 EIF4G1 NCAPH2 AP3S1 FKBP15
UBA1 RRM2 MLKL PDCD6IP PLOD3 ALMS1 CCT2 RAVER1 GAPDH ACTB TANC1 VIM CUL4B GTF3C4 EIF4A2 NACC1 KIF11
